Transcription factor: ZNF816 (zinc finger protein 816)
Species: Homo sapiens
Database: ChEA3 tissue library, brain
Content: genes co-expressed with the factor in samples of this tissue

Co-expressed genes (300):
TRBV29-1 TRBV29OR9-2 OR8G2P CTB-10G5.1 RP11-146E13.5 PRYP3 HCG4B INHBC ACTR6 RP11-144O23.8 HSFY1 HSFY2 UBE2V2P3 GJA6P NPY2R VDAC1P6 RP11-426L16.10 RP11-342F21.1 CATSPER1 RP11-235D19.4 TRMT112P3 LL22NC03-22A12.9 OR10J1 TRAV13-1 KRT74
MTHFD2P5 OR7E105P MMP26 CYCSP35 RPS17P13 RTP2 NDC80 NOSTRIN AC114812.9 SYTL5 NR1H4 KIF20B RP5-1047A19.6 LINC02694 MTCYBP7 GNAI3 GEMIN2P2 SCAI ZNF479 OBI1 CAB39P1 TUBB8P8 RP11-118N24.2 TRMT10A KRTAP2-2
ZUP1 IL1A ACP6 ZNF83 ADAM12 KNOP1P2 EPPIN AURKA DUX4L18 CRHBP NECAP1P2 CTD-2643K12.1 RPL7P21 HAUS6 ZNF807P RP11-616K22.1 FCRLA FRG2GP ZNF493 PSMD12P1 POLRMTP1 MDM4 OR8B7P FASTKD1 EYS
C1GALT1 CTA-714B7.4 UBLCP1 CMTR2 RP11-271C24.3 IFIT1B SPRTN RP11-367H5.8 ZXDA AHCYP4 C18orf54 MRPL39 MYH4 GPBP1 PROKR1 GEMIN2 ZNF367 CD96 SRGAP2C ZMYM2 C6orf62 RP11-551L14.4 OR7E21P CHURC1-FNTB KPNA3
PPP1R12A CCDC82 LMO1 RP11-91P24.3 UHRF2 BUB1B RAD21 MTREX RP11-351I24.3 OR2D2 ZNF711 NCK1 KYAT3 ALG10B NXT2 PKDREJ AC006987.4 PROX1 MTND4P21 CSNK1A1 BMS1P1 TMEM263 RP11-193H5.8 SPPL2A RP11-111F16.2
AC023271.1 HMGB1 DHX36 RP11-351I21.6 AASDH IQCF3 FAAHP1 ELMOD3 MRPS10P2 ZNF22 AGAP13P QSER1 TMTC3 CDKN3 PTPRZ1 FAM13B ECI2 ARL6IP1 LIN9 MELK ARID4A RP11-206L10.8 AC098614.1 AP002962.1 RP11-618P13.1
NKX2-2 HNF4GP1 PPIAP29 CCDC190 SRPRB C1orf56 CHMP1B2P HIGD1C PPP1R2 SAR1A RP11-572P18.1 PAICS RRM1 SNRPE DMBX1 TMSB15A NEIL3 WTAP SH2D6 API5 LCLAT1 CDC23 H2AZ1 RPSA2 ZSCAN10
AC004158.1 MTMR6 IFT74 AC002069.6 HP PATE4 RP5-1119A7.11 SLC35A5 RPL7L1P1 TULP1 PANK1 RP5-1049N15.2 LDHB CTR9 MARCHF7 IRX6 LSM12 ZNF736P9Y ATAD5 THOC2 SEMA6D WEE1 PSMB1 RO60 NXF2B
PRPF40A DSN1 LRRCC1 POGLUT1 NHSL1 CEP83 CDC42EP3 ZNF518B SLC26A2 SLC6A20 HNRNPR BZW1 RP1 SLFN12 RP11-1277A3.2 SLC30A8 PSMA2 ERI1 NUSAP1 MAPK1IP1L ACADM FMO5 FEZF1 SNX2 DUXAP7
AC108925.1 SGO2 ZNF570 TPTEP1 SYPL1 PRKD3 PPP1R21 CCNG1 FGF5 CCNB1 SRSF6 HACD3 SLC34A1 LAMC1 RAP1B IDH1 C1DP1 RP11-461G12.2 THAP12P9 PCMTD2 SARNP CCNB2 RP11-175P19.2 CENPK ADPRH
ZNF28 ETV4 RP11-54C4.2 ADORA2B ZNF286A LCORL RRM2P3 STMN1 TRIM75 L3HYPDH FOXM1 RP11-178D12.2 DPPA2 BRCA2 C1orf174 CKS2 ANAPC13 SLC16A1 PPP1CB ECT2 B3GALT1 TNNI3K ZNF835 NBDY CTNNA1P1
ELOVL6 RP3-449O17.1 TNFRSF10A TRA2A DDX3X SF3B6 COPS2 AL356806.3 RFX2 SLC16A5 CNOT9 HAUS1P1 GJC1 WDR49 NOP2 PSMB5 SMAD1 KLRK1 G0S2 PTPN12 AC066615.1 SRSF3 ABCE1 PAFAH1B2 PTTG1
